beta-carotene 15,15'-dioxygenase activity
Drosophila melanogaster, Gene Ontology annotations

Catalysis of the reaction: all-trans-beta-carotene + O2 = 2 all-trans-retinal.

Identifier: GO:0003834
Parent terms: is a oxidoreductase activity, acting on single donors with incorporation of molecular oxygen, incorporation of two atoms of oxygen
Aspect: molecular function
Evidence codes: IBA biological aspect of ancestor

Genes annotated directly (1):
- ninaB (neither inactivation nor afterpotential B): enables, IBA
